Organism: Homo sapiens
Source: CellMarker 2.0
Tissue: Skin
Condition: normal

Marker genes (4):
- KRT6B (keratin 6B): experiment (PMID 33238152)
- SFRP1 (secreted frizzled related protein 1): experiment (PMID 33238152)
- SOX9 (SRY-box transcription factor 9): experiment (PMID 33238152)
- VHF: experiment (PMID 33238152)

Cell type: Vellus hair follicle cell, Skin
Papers: A Single-Cell Transcriptomic Atlas of Human Skin Aging. Developmental cell 2020 (PMID 33238152)
